histone H2Y142 phosphatase activity (GO:0140793)
Homo sapiens, miEAA, GO Annotations indirect mature

microRNAs (12):
hsa-miR-562, hsa-miR-708-5p, hsa-miR-2467-3p, hsa-miR-6511a-5p, hsa-miR-30a-5p, hsa-miR-1827, hsa-miR-6856-5p, hsa-miR-30b-5p, hsa-miR-1910-3p, hsa-miR-6758-5p, hsa-let-7c-5p, hsa-miR-101-3p
